Set: DNAJB5
Species: Homo sapiens
Database: Harmonizome dataset Pathway Commons Protein-Protein Interactions
Description: DnaJ (Hsp40) homolog, subfamily B, member 5. DNAJB5 belongs to the evolutionarily conserved DNAJ/HSP40 protein family. For background information on the DNAJ family, see MIM 608375.[supplied by OMIM, Mar 2008] (NCBI Entrez Gene Database, 25822)
Link: http://www.ncbi.nlm.nih.gov/gene/25822
Set type: interacting protein
Association: protein-protein associations from low-throughput or high-throughput protein-protein interaction data
Measurement: association by data aggregation

Genes (128):
- AKAP8L (A-kinase anchoring protein 8 like)
- ANK2 (ankyrin 2)
- ASB4 (ankyrin repeat and SOCS box containing 4)
- BAG2 (BAG cochaperone 2)
- CACNA1A (calcium voltage-gated channel subunit alpha1 A)
- CAD (carbamoyl-phosphate synthetase 2, aspartate transcarbamylase, and dihydroorotase)
- CAPZA1 (capping actin protein of muscle Z-line subunit alpha 1)
- CDK1 (cyclin dependent kinase 1)
- CLPX (caseinolytic mitochondrial matrix peptidase chaperone subunit X)
- CLTC (clathrin heavy chain)
- CSE1L (chromosome segregation 1 like)
- DARS1 (aspartyl-tRNA synthetase 1)
- DDX17 (DEAD-box helicase 17)
- DDX5 (DEAD-box helicase 5)
- DHX9 (DExH-box helicase 9)
- DNAJB1 (DnaJ heat shock protein family (Hsp40) member B1)
- DNAJB6 (DnaJ heat shock protein family (Hsp40) member B6)
- EIF3B (eukaryotic translation initiation factor 3 subunit B)
- EPRS1 (glutamyl-prolyl-tRNA synthetase 1)
- FLNC (filamin C)
- GCN1 (GCN1 activator of EIF2AK4)
- GLUD1 (glutamate dehydrogenase 1)
- GRPEL1 (GrpE like 1, mitochondrial)
- H1-10 (H1.10 linker histone)
- H1-3 (H1.3 linker histone, cluster member)
- H2BC7 (H2B clustered histone 7)
- HAX1 (HCLS1 associated protein X-1)
- HDAC4 (histone deacetylase 4)
- HNRNPA0 (heterogeneous nuclear ribonucleoprotein A0)
- HNRNPA1 (heterogeneous nuclear ribonucleoprotein A1)
- HNRNPA2B1 (heterogeneous nuclear ribonucleoprotein A2/B1)
- HNRNPAB (heterogeneous nuclear ribonucleoprotein A/B)
- HNRNPCL1 (heterogeneous nuclear ribonucleoprotein C like 1)
- HNRNPD (heterogeneous nuclear ribonucleoprotein D)
- HNRNPK (heterogeneous nuclear ribonucleoprotein K)
- HNRNPM (heterogeneous nuclear ribonucleoprotein M)
- HNRNPR (heterogeneous nuclear ribonucleoprotein R)
- HNRNPU (heterogeneous nuclear ribonucleoprotein U)
- HSPA1B (heat shock protein family A (Hsp70) member 1B)
- HSPA5 (heat shock protein family A (Hsp70) member 5)
- HSPA8 (heat shock protein family A (Hsp70) member 8)
- HSPB1 (heat shock protein family B (small) member 1)
- HSPD1 (heat shock protein family D (Hsp60) member 1)
- IARS1 (isoleucyl-tRNA synthetase 1)
- ILF3 (interleukin enhancer binding factor 3)
- IQGAP2 (IQ motif containing GTPase activating protein 2)
- KHDRBS1 (KH RNA binding domain containing, signal transduction associated 1)
- LDHB (lactate dehydrogenase B)
- LRPPRC (leucine rich pentatricopeptide repeat containing)
- MAGED1 (MAGE family member D1)
- MLF2 (myeloid leukemia factor 2)
- MRFAP1 (Morf4 family associated protein 1)
- MYBPC1 (myosin binding protein C1)
- NIPSNAP1 (nipsnap homolog 1)
- NIPSNAP2 (nipsnap homolog 2)
- NOCT (nocturnin)
- NONO (non-POU domain containing octamer binding)
- NUCLEOLIN (nucleolin multifunctional protein)
- NUP93 (nucleoporin 93)
- OBSCN (obscurin, cytoskeletal calmodulin and titin-interacting RhoGEF)
- P4HA2 (prolyl 4-hydroxylase subunit alpha 2)
- PCBP2 (poly(rC) binding protein 2)
- PCCA (propionyl-CoA carboxylase subunit alpha)
- PCCB (propionyl-CoA carboxylase subunit beta)
- PRPF8 (pre-mRNA processing factor 8)
- PSMB6 (proteasome 20S subunit beta 6)
- PSMC2 (proteasome 26S subunit, ATPase 2)
- PSMD2 (proteasome 26S subunit ubiquitin receptor, non-ATPase 2)
- PTBP1 (polypyrimidine tract binding protein 1)
- QARS
- RAD50 (RAD50 double strand break repair protein)
- RCN1 (reticulocalbin 1)
- RCN2 (reticulocalbin 2)
- RFC3 (replication factor C subunit 3)
- RPL10 (ribosomal protein L10)
- RPL12 (ribosomal protein L12)
- RPL13 (ribosomal protein L13)
- RPL17 (ribosomal protein L17)
- RPL18 (ribosomal protein L18)
- RPL22 (ribosomal protein L22)
- RPL23 (ribosomal protein L23)
- RPL24 (ribosomal protein L24)
- RPL31 (ribosomal protein L31)
- RPL7 (ribosomal protein L7)
- RPL7A (ribosomal protein L7a)
- RPL8 (ribosomal protein L8)
- RPS13 (ribosomal protein S13)
- RPS16 (ribosomal protein S16)
- RPS17 (ribosomal protein S17)
- RPS18 (ribosomal protein S18)
- RPS2 (ribosomal protein S2)
- RPS23 (ribosomal protein S23)
- RPS3A (ribosomal protein S3A)
- RPS6 (ribosomal protein S6)
- RPS8 (ribosomal protein S8)
- RPS9 (ribosomal protein S9)
- RSL1D1 (ribosomal L1 domain containing 1)
- RUVBL1 (RuvB like AAA ATPase 1)
- RUVBL2 (RuvB like AAA ATPase 2)
- SEC13 (SEC13 homolog, nuclear pore and COPII component)
- SEC16A (SEC16 homolog A, endoplasmic reticulum export factor)
- SERBP1 (SERPINE1 mRNA binding protein 1)
- SET (SET nuclear proto-oncogene)
- SF3B1 (splicing factor 3b subunit 1)
- SF3B2 (splicing factor 3b subunit 2)
- SFPQ (splicing factor proline and glutamine rich)
- SKP2 (S-phase kinase associated protein 2)
- SLC25A6 (solute carrier family 25 member 6)
- SMAD2 (SMAD family member 2)
- SMAD3 (SMAD family member 3)
- SNRNP200 (small nuclear ribonucleoprotein U5 subunit 200)
- SNRPA (small nuclear ribonucleoprotein polypeptide A)
- SNRPB2 (small nuclear ribonucleoprotein polypeptide B2)
- SNRPD2 (small nuclear ribonucleoprotein D2 polypeptide)
- SRSF1 (serine and arginine rich splicing factor 1)
- SSBP1 (single stranded DNA binding protein 1)
- SYNCRIP (synaptotagmin binding cytoplasmic RNA interacting protein)
- TAF1 (TATA-box binding protein associated factor 1)
- TBPL2 (TATA-box binding protein like 2)
- TIMM50 (translocase of inner mitochondrial membrane 50)
- TTN (titin)
- TUBA1B (tubulin alpha 1b)
- TUBB (tubulin beta class I)
- UBC (ubiquitin C)
- UBR5 (ubiquitin protein ligase E3 component n-recognin 5)
- WDR77 (WD repeat domain 77)
- XPOT (exportin for tRNA)
- XRCC5 (X-ray repair cross complementing 5)
